Organism: Homo sapiens
Source: miEAA, GO Annotations indirect mature

microRNAs (28):
hsa-miR-98-5p, hsa-miR-8485, hsa-miR-1204, hsa-miR-125b-5p, hsa-miR-6867-5p, hsa-miR-4708-5p, hsa-miR-644a, hsa-miR-143-3p, hsa-miR-4701-5p, hsa-miR-3911, hsa-miR-4710, hsa-miR-24-3p, hsa-miR-588, hsa-miR-574-5p, hsa-miR-147a, hsa-miR-196a-5p, hsa-miR-4679, hsa-miR-3622a-5p, hsa-miR-26a-5p, hsa-miR-7855-5p, hsa-miR-6768-5p, hsa-miR-4252, hsa-miR-4770, hsa-miR-6088, hsa-miR-132-5p,
hsa-miR-6715b-5p, hsa-miR-146a-5p, hsa-miR-4269

microRNA set: peptidyl-cysteine S-nitrosylation (GO:0018119)
